# Toriello-Carey syndrome

Organism: Homo sapiens
Source: Orphanet rare diseases and associated genes

Toriello Carey syndrome is a multiple congenital anomaly syndrome characterized by craniofacial dysmorphic features, cerebral anomalies, swallowing difficulties, cardiac defects and hypotonia.

Associated genes (1):
- DDX3X (DEAD-box helicase 3 X-linked): disease-causing germline mutation(s) (loss of function), PMID:28371085 PMID:26235985

Identifier: ORPHA:3338
Parent terms: is a Syndrome with corpus callosum agenesis/dysgenesis as a major feature; is a Orofacial clefting syndrome; is a Multiple congenital anomalies/dysmorphic syndrome-intellectual disability; is a Genetic syndrome with corpus callosum agenesis/dysgenesis as a major feature; is a Genetic multiple congenital anomalies/dysmorphic syndrome-intellectual disability
